# type 1 vasoactive intestinal polypeptide receptor binding

Organism: Canis lupus familiaris
Source: Gene Ontology annotations
Aspect: molecular function
Evidence codes: IEA electronic annotation; ISS sequence or structural similarity

Binding to a type 1 vasoactive intestinal polypeptide receptor.

Genes annotated directly (1):
- VIP (vasoactive intestinal peptide): enables, IEA; ISS

Identifier: GO:0031891
Synonyms: type 2 PACAP receptor binding
Parent terms: is a vasoactive intestinal polypeptide receptor binding
